GO term: TCR signalosome
Species: Macaca mulatta
Database: Gene Ontology annotations
Description: A multi-protein complex containing at least the T-cell receptor complex and the LAT (linker for activation of T cells) scaffold protein. Also contains a variety of signaling proteins including co-receptors, kinases, phosphatases and adaptors such as CD8. Connects events on the plasma membrane to distal signaling cascades to ultimately modulate T cell biology.
Identifier: GO:0036398
Synonyms: LAT signalosome; linker for activation of T cells signalosome
Parent terms: is a protein-containing complex
Aspect: cellular component
Evidence codes: IBA biological aspect of ancestor; IEA electronic annotation

Genes annotated directly (3):
- ITPR1 (inositol 1,4,5-trisphosphate receptor type 1): part of, IEA
- LAT (linker for activation of T cells): part of, IBA
- LCP2 (lymphocyte cytosolic protein 2): part of, IBA; IEA
